Cardiotoxicity
Homo sapiens, Comparative Toxicogenomics Database

Identifier: MESH:D066126

Marker or mechanism genes (16):
- AGT (angiotensinogen): PMID 33676887
- CCL2 (C-C motif chemokine ligand 2): PMID 29959987
- CSF1 (colony stimulating factor 1): PMID 32068018
- CXCL8 (C-X-C motif chemokine ligand 8): PMID 29959987
- FAS (Fas cell surface death receptor): PMID 34713381
- FASLG (Fas ligand): PMID 34713381
- GRK2 (G protein-coupled receptor kinase 2): PMID 39914624
- IL1B (interleukin 1 beta): PMID 32068018
- METTL14 (methyltransferase 14, N6-adenosine-methyltransferase non-catalytic subunit): PMID 34648132
- MIR208A (microRNA 208a): PMID 26454886
- NPPB (natriuretic peptide B): PMID 29959987
- RAC1 (Rac family small GTPase 1): PMID 28710503
- RARG (retinoic acid receptor gamma): PMID 26237429
- TLR2 (toll like receptor 2): PMID 29959987
- TNF (tumor necrosis factor): PMID 29959987, 32068018
- TP53 (tumor protein p53): PMID 30009776, 34713381

Therapeutic target genes (9):
- BACH1 (BTB domain and CNC homolog 1): PMID 38573338
- BCHE (butyrylcholinesterase): PMID 26145887
- BMP2 (bone morphogenetic protein 2): PMID 29800642
- CAT (catalase): PMID 35792220
- HBEGF (heparin binding EGF like growth factor): PMID 29305325
- KCNN2 (potassium calcium-activated channel subfamily N member 2): PMID 32909839, 33887967
- NRG1 (neuregulin 1): PMID 29305325
- RNF10 (ring finger protein 10): PMID 36740146
- SIRT6 (sirtuin 6): PMID 34713381
